Organism: Mus musculus
Source: Enrichr library Tabula Muris
Set type: marker genes of a cell type
Resource: https://tabula-muris.ds.czbiohub.org/

Genes (94):
- Apoe (apolipoprotein E)
- Trib1 (tribbles pseudokinase 1)
- Notch3 (notch 3)
- Rps4x (ribosomal protein S4, X-linked)
- Odc1 (ornithine decarboxylase, structural 1)
- Asb5 (ankyrin repeat and SOCs box-containing 5)
- Rpl4 (ribosomal protein L4)
- Slc39a14 (solute carrier family 39 (zinc transporter), member 14)
- Tgif1 (TGFB-induced factor homeobox 1)
- Rps28 (ribosomal protein S28)
- Clcf1 (cardiotrophin-like cytokine factor 1)
- Fgfr1 (fibroblast growth factor receptor 1)
- Rps8 (ribosomal protein S8)
- Rps3 (ribosomal protein S3)
- Gal (galanin and GMAP prepropeptide)
- Rps14 (ribosomal protein S14)
- Cdh15 (cadherin 15)
- Pdpn (podoplanin)
- Rpl18 (ribosomal protein L18)
- Rpl6 (ribosomal protein L6)
- Sytl2 (synaptotagmin-like 2)
- Myod1 (myogenic differentiation 1)
- Ncam1 (neural cell adhesion molecule 1)
- Flnc (filamin C, gamma)
- Des (desmin)
- Uck2 (uridine-cytidine kinase 2)
- Chrdl2 (chordin-like 2)
- Rps6 (ribosomal protein S6)
- Vcam1 (vascular cell adhesion molecule 1)
- Sdc4 (syndecan 4)
- Cd63 (CD63 antigen)
- Rps19 (ribosomal protein S19)
- Pde4b (phosphodiesterase 4B, cAMP specific)
- Rpl14 (ribosomal protein L14)
- Eef1a1 (eukaryotic translation elongation factor 1 alpha 1)
- Heyl (hairy/enhancer-of-split related with YRPW motif-like)
- Rpl10a (ribosomal protein L10A)
- Rpl9 (ribosomal protein L9)
- Drp2 (dystrophin related protein 2)
- Rplp0 (ribosomal protein lateral stalk subunit P0)
- Chrnb1 (cholinergic receptor nicotinic beta 1 subunit)
- Rpl23 (ribosomal protein L23)
- Rpl36a (ribosomal protein L36A)
- Gnas (GNAS complex locus)
- Runx1 (runt related transcription factor 1)
- Cd82 (CD82 antigen)
- Cux1 (cut-like homeobox 1)
- Musk (muscle, skeletal, receptor tyrosine kinase)
- Tln2 (talin 2)
- Myl12a (myosin, light chain 12A, regulatory, non-sarcomeric)
- Rpl31 (ribosomal protein L31)
- Rps5 (ribosomal protein S5)
- Tnfrsf12a (tumor necrosis factor receptor superfamily, member 12a)
- Calcr (calcitonin receptor)
- Rps9 (ribosomal protein S9)
- Edn3 (endothelin 3)
- Rpl7 (ribosomal protein L7)
- Rapsn (receptor-associated protein of the synapse)
- Myf5 (myogenic factor 5)
- Rpl13 (ribosomal protein L13)
- Fgfr4 (fibroblast growth factor receptor 4)
- Rps7 (ribosomal protein S7)
- Cnn3 (calponin 3, acidic)
- Ank3 (ankyrin 3, epithelial)
- Slc43a3 (solute carrier family 43, member 3)
- Fxyd6 (FXYD domain-containing ion transport regulator 6)
- Rps23 (ribosomal protein S23)
- Rpl32 (ribosomal protein L32)
- Rps18 (ribosomal protein S18)
- Lmna (lamin A)
- Rpl37 (ribosomal protein L37)
- Bdkrb1 (bradykinin receptor, beta 1)
- Rpl17 (ribosomal protein L17)
- Chodl (chondrolectin)
- Crlf1 (cytokine receptor-like factor 1)
- Pde4d (phosphodiesterase 4D, cAMP specific)
- Peg3 (paternally expressed 3)
- Pmepa1 (prostate transmembrane protein, androgen induced 1)
- Rps3a1 (ribosomal protein S3A1)
- Gpx3 (glutathione peroxidase 3)
- Pdlim4 (PDZ and LIM domain 4)
- F2r (coagulation factor II thrombin receptor)
- Eif4a1 (eukaryotic translation initiation factor 4A1)
- Arid5b (AT-rich interaction domain 5B)
- Rpl3 (ribosomal protein L3)
- Insig2 (insulin induced gene 2)
- Arl4d (ADP-ribosylation factor-like 4D)
- Errfi1 (ERBB receptor feedback inhibitor 1)
- Rpl18a (ribosomal protein L18A)
- Rpl36 (ribosomal protein L36)
- Itga7 (integrin alpha 7)
- Hspa5 (heat shock protein family A (Hsp70) member 5)
- Srsf5 (serine and arginine-rich splicing factor 5)
- Fosl1 (fos-like antigen 1)

Gene list: Skeletal Muscle Satellite Cell Muscle CL:0000594
